UDP-N-acetylglucosamine transmembrane transport
Homo sapiens, Gene Ontology annotations

The process in which UDP-N-acetylglucosamine is transported across a membrane.

Identifier: GO:1990569
Parent terms: is a pyrimidine nucleotide-sugar transmembrane transport
Aspect: biological process
Evidence codes: IBA biological aspect of ancestor; IDA direct assay; IEA electronic annotation; IMP mutant phenotype; TAS traceable author statement

Genes annotated directly (6):
- SLC35A3 (solute carrier family 35 member A3): involved in, TAS PMID:10393322; IMP PMID:23089177; IEA
- SLC35B4 (solute carrier family 35 member B4): involved in, IDA PMID:15911612; IBA
- SLC35D1 (solute carrier family 35 member D1): involved in, IEA
- SLC35D2 (solute carrier family 35 member D2): involved in, IEA
- SLC35D4 (solute carrier family 35 member D4): involved in, IMP PMID:37890669
- SLC35G3 (solute carrier family 35 member G3): involved in, IEA
